negative regulation of response to salt stress
Arabidopsis thaliana, Gene Ontology annotations

Any process that stops, prevents or reduces the frequency, rate or extent of response to salt stress.

Identifier: GO:1901001
Synonyms: down regulation of response to ionic osmotic stress; down regulation of response to salt stress; down regulation of salinity response; down-regulation of response to ionic osmotic stress; down-regulation of response to salt stress; down-regulation of salinity response
Parent terms: is a negative regulation of response to stimulus; is a regulation of response to salt stress
Regulates: negatively regulates response to salt stress
Child terms with annotated genes: negative regulation of cellular hyperosmotic salinity response (1)
Aspect: biological process
Evidence codes: IBA biological aspect of ancestor; IEA electronic annotation; IMP mutant phenotype

Genes annotated directly (15):
- MYB73 (myb domain protein 73): involved in, IMP PMID:23809151
- AT4G33730 (CAP (Cysteine-rich secretory proteins, Antigen 5, and Pathogenesis-related 1 protein) superfamily protein): acts upstream of or within, IMP PMID:26093145
- AT5G08520 (Duplicated homeodomain-like superfamily protein): involved in, IMP PMID:26243618
- SLK1 (SEUSS-like 1): involved in, IMP PMID:24564815
- SLK2 (SEUSS-like 2): involved in, IMP PMID:24564815
- BZIP24 (basic leucine zipper 24): involved in, IMP PMID:19248824
- PSRP2 (RNA-binding (RRM/RBD/RNP motifs) family protein): involved in, IMP PMID:24220572
- AT1G78310 (VQ motif-containing protein): involved in, IMP PMID:23451802; IBA
- AT1G56060 (cysteine-rich/transmembrane domain protein B): involved in, IMP PMID:29272523; IMP PMID:30701352
- AT5G65920 (ARM repeat superfamily protein): involved in, IBA
- AT1G30580 (GTP binding protein): involved in, IMP PMID:23550829; IEA
- LUH (LEUNIG-like protein): involved in, IMP PMID:24564815
- AT3G49810 (ARM repeat superfamily protein): acts upstream of or within, IMP PMID:25410251 | involved in, IBA
- AT5G21100 (Plant L-ascorbate oxidase): involved in, IMP PMID:15883131
- HD1 (histone deacetylase 1): involved in, IMP PMID:29018096

Further genes annotated to more specific terms (1):
RAS1
